# Dental Caries

Organism: Homo sapiens
Source: Harmonizome dataset HuGE Navigator Gene-Phenotype Associations
Set type: phenotype
Association: gene-phenotype associations by automated GWAS curation
Measurement: genetic association by text-mining

Genes (61):
ABCG2, ACTN2, ADAMTS3, AJAP1, AMBN, AMELX, AQP5, BCOR, BCORL1, CA6, CD14, CFTR, CXCR1, CXCR2, DEFB1, DSPP, EDARADD, EDNRA, ENAM, EPHA7, ESRRB, FZD1, GNAT3, HBB, HLA-DQB1,
HLA-DRB1, IFT88, IL17D, ISL1, KLK4, LPO, LTF, LYZL2, MASP2, MBL2, MMP13, MMP14, MMP2, MMP20, MMP3, MMP9, MPPED2, MTR, MUC7, NKX2-3, PKD2, PTK2B, RHOU, RPS6KA2, SLC2A2,
SMAD7, TAS1R2, TAS2R38, TFIP11, TIMP2, TLR2, TRAV4, TRIP11, TUFT1, TWSG1, ZMPSTE24
